Organism: Homo sapiens
Source: Enrichr library GeneSigDB
Set type: gene signatures transcribed from tables of published papers
Resource: https://pubmed.ncbi.nlm.nih.gov/22110038/

Genes (13):
- ATM (ATM serine/threonine kinase)
- CD27 (CD27 molecule)
- CD44 (CD44 molecule (IN blood group))
- CD52 (CD52 molecule)
- CDC42 (cell division cycle 42)
- CREM (cAMP responsive element modulator)
- DUSP5 (dual specificity phosphatase 5)
- MARCKS (myristoylated alanine rich protein kinase C substrate)
- NMB (neuromedin B)
- PCNA (proliferating cell nuclear antigen)
- RAB13 (RAB13, member RAS oncogene family)
- STAT1 (signal transducer and activator of transcription 1)
- TRAF1 (TNF receptor associated factor 1)

Gene set: 11432721-Table3
Study: PMID:11432721
